# Chromosome UScaf530

Organism: Sus scrofa
Source: miEAA, miRBase Chromosomes precursor

microRNAs (1):
ssc-mir-9787
